# positive regulation of viral life cycle

Organism: Homo sapiens
Source: Gene Ontology annotations
Aspect: biological process
Evidence codes: IEA electronic annotation; IMP mutant phenotype

Any process that activates or increases the frequency, rate or extent of viral life cycle.

Genes annotated directly (6):
- AXL (AXL receptor tyrosine kinase): involved in, IMP PMID:22673088
- CD209 (CD209 molecule): involved in, IMP PMID:22673088
- CLEC4G (C-type lectin domain family 4 member G): involved in, IMP PMID:22673088
- KPNA2 (karyopherin subunit alpha 2): acts upstream of or within, IMP PMID:28189564 | involved in, IEA
- KPNA6 (karyopherin subunit alpha 6): acts upstream of or within, IMP PMID:28189564
- TYRO3 (TYRO3 protein tyrosine kinase): involved in, IMP PMID:22673088

Further genes annotated to more specific terms (13):
LGALS1 VPS37B VPS4A SMPD1 FMR1 FURIN BSG TSG101 TMPRSS4 P4HB TMPRSS2 LGALS9 HMGB1

Identifier: GO:1903902
Synonyms: up regulation of viral life cycle; up-regulation of viral life cycle; upregulation of viral life cycle
Parent terms: is a positive regulation of viral process; is a regulation of viral life cycle
Regulates: positively regulates viral life cycle
Child terms with annotated genes: positive regulation of viral entry into host cell (9); positive regulation of intracellular transport of viral material (1); positive regulation of viral budding via host ESCRT complex (3)
